microRNA: rno-miR-126*
Species: Rattus norvegicus
Database: miRecords validated targets

Validated targets (1):
- Cyp2a3 (cytochrome P450, family 2, subfamily a, polypeptide 3): PMID 18780894
